Organism: Drosophila melanogaster
Source: Gene Ontology annotations
Aspect: biological process
Evidence codes: IGI genetic interaction; IMP mutant phenotype

Genes annotated directly (5):
- ine (inebriated): involved in, IGI with poe PMID:11517334; IGI with Nf1 PMID:11517334
- amn (amnesiac): involved in, IMP PMID:11517334
- Nf1 (Neurofibromin 1): involved in, IGI with poe PMID:11517334; IGI with ine PMID:11517334
- eag (ether a go-go): involved in, IGI with poe PMID:11517334
- poe (purity of essence): involved in, IGI with eag PMID:11517334; IGI with ine PMID:11517334; IGI with Nf1 PMID:11517334; IMP PMID:11517334

GO term: perineurial glial growth
Glial cell growth that occurs in the perineurium, a cell layer that ensheaths projections of peripheral nerves, such as motor axons.
Identifier: GO:0042066
Parent terms: is a glial cell growth
